regulation of sprouting angiogenesis (GO:1903670)
Mus musculus, miEAA, GO Annotations indirect mature

microRNAs (39):
- mmu-miR-1194
- mmu-miR-340-5p
- mmu-miR-374c-5p
- mmu-miR-344d-3p
- mmu-miR-5133
- mmu-miR-511-3p
- mmu-miR-155-5p
- mmu-miR-122-5p
- mmu-miR-3100-5p
- mmu-miR-466j
- mmu-miR-466f-5p
- mmu-miR-1892
- mmu-miR-466h-5p
- mmu-miR-467h
- mmu-miR-758-3p
- mmu-miR-669m-5p
- mmu-miR-410-3p
- mmu-miR-466l-5p
- mmu-miR-5114
- mmu-miR-466m-5p
- mmu-miR-34b-5p
- mmu-miR-3077-3p
- mmu-miR-677-5p
- mmu-miR-466k
- mmu-miR-1966-5p
- mmu-miR-129-5p
- mmu-miR-450b-3p
- mmu-miR-1943-5p
- mmu-miR-466n-5p
- mmu-miR-374b-5p
- mmu-miR-3475-3p
- mmu-miR-466d-5p
- mmu-miR-467e-5p
- mmu-miR-344e-3p
- mmu-miR-369-3p
- mmu-miR-466f
- mmu-miR-7b-5p
- mmu-miR-3471
- mmu-miR-466i-5p
